PMC5306280 F1
Homo sapiens, Enrichr library PFOCR Pathways 2023

Study: PMC5306280
Set type: genes read from a pathway figure of a published paper
Resource: https://pfocr.wikipathways.org/

Genes (9):
- CD28 (CD28 molecule)
- LCK (LCK proto-oncogene, Src family tyrosine kinase)
- PDK1 (pyruvate dehydrogenase kinase 1)
- PLCG1 (phospholipase C gamma 1)
- SYK (spleen associated tyrosine kinase)
- TNF (tumor necrosis factor)
- TRAF2 (TNF receptor associated factor 2)
- TRAF6 (TNF receptor associated factor 6)
- ZAP70 (zeta chain of T cell receptor associated protein kinase 70)
